# TCF20 (transcription factor 20)

Organism: Homo sapiens
Source: ChEA3 tissue library, ovary
Content: genes co-expressed with the factor in samples of this tissue

Co-expressed genes (300):
ZNF629, WFIKKN2, RP11-174F8.1, TUBB8B, MEIS3, FYB1, CICP17, SAPCD2P1, NECTIN1, GIMAP6, RP11-973N13.2, SOX9, PRKXP1, NUS1P3, RP11-383J24.2, RP11-307E17.11, ZBTB24, RP11-8L18.3, RP11-1348G14.7, ARID3C, TUBAP1, HNRNPA1P33, CLRN1, LINGO1, RNF4,
ISLR2, AIFM3, RP11-321E2.9, CHCHD3P3, MKRN2OS, PHF21B, RP11-476I15.6, CFAP58, SCRT2, HNRNPA1P60, IGSF9B, RP11-432M8.3, LCN12, RP13-26D14.2, RP11-321E2.8, ARSLP1, CACNG3, GP5, RP11-274J2.1, IGKV3D-31, CHCHD2P2, RHBDF2, RP11-646I6.3, IGLVIVOR22-2, SLC2A10,
AC005014.5, CPNE2, CROCCP4, PRKCG, PDPK2P, TTC9B, GOLGA6L11P, HSPA1B, WDR38, RP11-565P22.6, PRDM11, CILK1, SP2, RP11-330M2.4, NAXE, GOLM2P1, BOLA3P3, RPL29P24, SNCAIP, HBM, CTC-273B12.7, AC009133.23, TMCC2, RBP2, MEGF11,
IRX6, CNTFR, CYLC2, MAP4K5, DNAAF3, KCNK10, TTC22, CYP4F24P, EPHB3, RP11-598O12.1, MBTD1, ANO7, TAOK2, CCDC107, AMER1, EMILIN3, CC2D1B, JPH3, POLM, IGHV3OR15-7, WTIP, LRRC75B, CIBAR1P1, MYBBP1A, HNRNPA1P39,
RP11-321E2.2, KCNC3, GSTT2, CTC-559E9.9, PPP1R12C, RP11-428L21.2, ARHGEF1, SUSD1, RP11-876N24.1, CIPC, RP11-432M8.4, SNX25, SKI, HGH1, TOM1, TEPSIN, PMF1-BGLAP, FOXK1, SALL4P2, EFL1P1, ATP6V0A2, CHRNB2, ATP13A2, H2AC15, RPS27P26,
AC130360.8, RP11-104G3.7, PNMA6B, KNCN, RP13-580B18.2, DRD4, AARS2, DEFA1, RP11-467J12.3, PGBD5, RP4-796I17.5, PTPRU, RP11-347H15.6, RP11-511P7.4, GPX6, INSM2, UNC13A, RP11-15J10.8, ARL4AP2, RHBDL2, SETD2, TAF4, RSPO3, HLA-G, RND2,
SPTBN4, RAB1A, NKD1, ELOVL6, EEF2K, SLC25A38P1, UNC5B, RP11-112L18.1, EMILIN1, MTND2P28, NOD1, COX5BP3, TSSK6, PASK, EPHB6, RP11-64B16.2, HNRNPA1P7, UBP1, CILP, TET1, PPP1R26P1, H3P4, DAB2IP, SAP130, GAS1,
RP11-700F16.2, AC097374.2, TFAP2D, LDHBP1, TNFRSF1A, FAM78A, ZFTRAF1, ABTB1, KCNH2, AC009299.5, TYMP, PLXNA1, HUNK, SDHAF1, IKBKGP1, CCDC22, RARRES2P4, KLHL25, PMS2P9, RNF126P1, SULT4A1, POFUT2, RP11-139E19.2, ZNRF3, OLFM1,
RP11-432M8.9, YEATS2, PILRB, MARK4, LZTR1, RPS18P1, SPIRE1, ISLR, NCOR1, RNF166, CELSR3, TBC1D9, PATL2, PALD1, PLIN5, NOTUM, GOLGA6L17P, TPGS1, ALDH16A1, CABIN1, NPTXR, CELSR1, SPTBN2, WT1, CPSF1,
CYP21A2, DNAJC5, IQCN, NXPH3, RP11-1023L17.2, MTHFR, CRB2, PCDHA13, FAAP100, GAREM2, ARHGEF11, RP11-191H23.1, CCDC33, AURKC, MAPK11, SCRT1, PML, FGD5, COMP, ATXN2, AHDC1, E2F3P1, CARMIL3, ZSCAN23, RAI1,
TTC7B, SCUBE2, PCDHA2, UCKL1, CHADL, NOD2, SPATA20, ALOX5, AF146191.1, LOXL1, ZER1, ACTL6B, SNRPCP11, AVPR2, MYOM1, CNNM3, GRIK3, KLF13, ABT1P1, PIP4K2B, KRTAP10-9, TRH, PTPRF, MECP2, OR51A9P,
GOLGA6L2, KRT33A, WASH7P, METTL15, KRT126P, TIGD5, GRIK5, TCF15, ADGRL1, POU3F4, CALML3, AGAP1, ZSCAN2, ARHGAP33, PRPF40B, HDAC10, SYT17, CA7, MTCO1P40, NRADDP, CASKIN2, CLPTM1L, N4BP1, ITGA11, RP11-263K19.8
